Neurogenic cells, Muller glia
Gallus gallus, singleCellBase

Subtypes: Neurogenicrpcs
Papers: Gene regulatory networks controlling vertebrate retinal regeneration
Tissue: Muller glia

Markers, PMID 33004674 (6):
GADD45G FOXN4 NEUROG2 ATOH7 BTG2 GADD45A
